GO term: serotonin catabolic process
Species: Gallus gallus
Database: Gene Ontology annotations
Description: The chemical reactions and pathways resulting in the breakdown of serotonin (5-hydroxytryptamine), a monoamine neurotransmitter occurring in the peripheral and central nervous systems, also having hormonal properties.
Identifier: GO:0042429
Synonyms: serotonin breakdown; serotonin catabolism; serotonin degradation
Parent terms: is a phenol-containing compound catabolic process; is a serotonin metabolic process; is a indole-containing compound catabolic process; is a primary amino compound catabolic process
Aspect: biological process
Evidence codes: IEA electronic annotation

Genes annotated directly (1):
- ALDH9A1 (aldehyde dehydrogenase 9 family member A1): involved in, IEA
